Gene list: Ksr1-CK2-MEK-14-3-3 complex, PDGF treated (mouse)
Species: Mus musculus
Database: Enrichr library CORUM
Set type: subunits of a protein complex or assembly
Resource: http://mips.helmholtz-muenchen.de/genre/proj/corum/

Genes (12):
Map2k1 Ywhah Ywhag Ksr1 Gm2423 Ywhae Csnk2b LOC100046483 Csnk2a1 Ywhab Gm4202 Map2k2
